Organism: Drosophila melanogaster
Source: Gene Ontology annotations
Aspect: molecular function
Evidence codes: IBA biological aspect of ancestor; IDA direct assay; IEA electronic annotation

Genes annotated directly (1):
- Fdh (Formaldehyde dehydrogenase): enables, IDA PMID:6407472; IDA PMID:8197167; IEA; IBA

GO term: S-(hydroxymethyl)glutathione dehydrogenase [NAD(P)+] activity
Catalysis of the reaction: S-(hydroxymethyl)glutathione + NAD(P)+ = S-formylglutathione + NAD(P)H + H+.
Identifier: GO:0051903
Parent terms: is a oxidoreductase activity, acting on the CH-OH group of donors, NAD or NADP as acceptor
Child terms with annotated genes: S-(hydroxymethyl)glutathione dehydrogenase (NADP+) activity (1); S-(hydroxymethyl)glutathione dehydrogenase (NAD+) activity (1)
